Gene set: LS513 LARGE INTESTINE TenPx09
Species: Homo sapiens
Database: Enrichr library CCLE Proteomics 2020
Set type: proteins with high abundance in a cell line or tissue by mass spectrometry
Resource: https://portals.broadinstitute.org/ccle

Genes (408):
CYP20A1, ATP5MC2, SLC5A1, IGHG3, ATP10A, NDUFA7, DRAM2, ANKH, AGTPBP1, LBR, LARP7, AFF3, PARP4, ADD3, PDILT, ANKRD24, CLTCL1, FDPS, TMEM128, ACSL5, TMEM62, CAPN5, GLTPD2, UPF3A, SMIM19,
PDSS2, COG3, TRIM36, TEP1, COG4, RNASET2, TMC4, BTBD10, MRPS12, EPHA8, GSTK1, GNE, SH2D3A, ABCB4, TEX9, MOB3C, CEP164, MDFIC, IL33, BAX, MUC2, CEP83, MBNL3, MSH3, MRPL22,
HNF4A, SSR3, PYURF, TRMT10A, SDR16C5, SGSM2, CLIC5, TSPAN5, MT-ND2, CYSTM1, AFDN, CEACAM5, VWA2, SACK1F, FABP1, LIPG, AMER2, ABCB8, NALCN, TOR2A, ZBED6, SUCLA2, SLC25A33, SLC25A15, CAB39L,
ASS1, C4orf33, ABHD11, PREP, MYO1G, MYO7B, CLCA4, CMTM4, MTIF3, GGT6, FOXA2, MGST2, MRPS16, STYX, GRM5, FGGY, TXNIP, LURAP1L, LGALS9, CEP63, MRRF, CLRN3, TRAF3, CA13, HADH,
KIF13B, GPA33, H3-3A, PTPN3, DDC, SLC27A2, FBXL4, ABHD2, DDX3Y, TBC1D14, LGALS9C, GJB2, CYP3A5, OTULINL, CDHR5, PCCB, GLS2, RBM4B, MIPEP, VILL, RAB11FIP2, H2BC11, TMPRSS2, BCL2L15, COQ8A,
SH3D19, PIK3C2B, DBP, FRMPD3, VPS53, AVL9, FPGT, C1orf210, PDZD8, LCN2, CASP6, INO80C, CABLES2, TTC39B, LYRM1, MAGEB1, PCGF3, JRK, ETS2, H2AC21, H2BC1, AMACR, SLC46A3, NUB1, COXFA4,
KYAT3, CCL20, SLC10A7, MACROH2A1, CTDP1, MYH14, EXOC1, B3GALT5, SMYD1, TGDS, CLDN2, ABHD16A, GGH, PHF2, NMRK1, SYNPO2L, TUBG1, EPHX2, TMEM45B, CFAP58, IDH2, TRAF5, FCGBP, VPS54, OSBPL7,
SEL1L3, COX7C, PRDM10, PRR5, ACSM3, COQ5, MRPL14, LIPT1, CDH12, BROX, AMPD1, DPYSL2, PLEKHB1, YWHAH, ANKS4B, PICK1, NOSTRIN, SLC44A3, SYTL2, SLC35H1, TNNI3K, HECA, FUCA1, PRKG2, FCSK,
HIBCH, GUK1, TLK1, CRYL1, RFK, POP4, COA8, MYO1D, FAAH, HSD17B4, MYO5B, STXBP1, MAPKAP1, COQ10B, LRRC42, MACC1, GSDMB, CGRRF1, AUH, LY75, RPS20, SLC35C1, NPHP4, NDUFA12, PLK2,
TUT7, SPINK5, RMND1, EPHX4, MRPS17, CCNC, PTPRH, TSPAN1, PKP4, GUCY2C, EML2, ACOT11, DMAC2L, RSAD2, PAFAH2, DCUN1D3, MTMR7, ANKK1, ABCB1, ABHD17C, MYO18A, SHOX2, RAB19, LMBRD1, SLC30A6,
COG2, PADI1, CAMK2D, PHPT1, CHDH, TNIP2, SH3BGRL2, RAPGEF2, SNAI2, PBLD, HEPH, SZT2, ADGRF1, LNX1, GLB1L2, ALDH1B1, ACAA2, SAV1, CARNMT1, NOX1, DENND2A, ATP5MG, FZD8, SYDE2, SLC7A8,
STYK1, PTRH1, PIWIL2, GLI1, GALNT8, PLPP6, FMC1, BCDIN3D, FUCA2, FAM169A, RPAP2, NLRP10, GNPAT, XPO4, MGST3, CSGALNACT1, DCLRE1B, RIMS1, ETFRF1, MTRF1, CMAS, SMAGP, FRMD3, SCARB2, FUT4,
KIF27, SH2D4A, CADPS, ZNF616, TBC1D7, ZIC2, GALE, ETHE1, CAST, EDAR, TPRN, NDFIP1, SLC12A2, ENC1, USH1C, ATP5MK, MMAA, DNPEP, ZNF749, MT-CO2, RAB20, GIPC2, MYO1A, H1-4, SCLY,
SPRR1A, ZNF669, PLLP, GZF1, GTF2B, USP6NL, NAT1, CTSE, DPEP1, PLGRKT, PLS1, SWI5, COXFA4L3, ERN2, ABR, PAX7, PARS2, PGPEP1, GRTP1, ARHGEF3, ATP8B1, NUCKS1, TMEM63A, NRK, ACTR1B,
CHCHD5, CRYBG2, TST, CYP3A4, MYO15B, LRCH1, OGG1, NDUFB7, DENND4C, FHIT, HEXB, SLC36A1, KCNV2, MRPS11, MIA2, CALML4, EEF1AKMT1, CHRNE, SLC4A10, COQ10A, C2orf72, SLC1A1, AXIN2, FBXL3, PSMB8,
AOC1, PCSK6, TXN, TCN1, CLYBL, MRPL21, CRAT, RPS25, MTRES1, ANXA13, TOMM20, ATP5F1A, AK3, NSUN7, PCCA, FAT3, UNC13B, DNAH2, KDELR1, TRDMT1, SLC26A6, XPC, UGT2B4, APLF, STYXL2,
FOLH1, CLN5, PTGR3, STING1, RBFA, FAR2, MLEC, GNPDA1
